Organism: Mus musculus
Source: MSigDB 2026.2.Mm, Mammalian Phenotype Ontology

Members (15):
Atp11a, Npat, Slc20a2, Traf6, Trappc9, Cir1, Dmxl2, Actn4, Cmip, Adamts3, H13, Slc25a20, Capza2, Coro1c, Rala

Gene set: MP_MULTIPLE_PERSISTING_CRANIOPHARYNGEAL_DUCTS
presence of multiple openings in midline sphenoid body from the sellar floor to the nasopharynx
Exact source: MP:0013968
